regulation of establishment or maintenance of bipolar cell polarity regulating cell shape
Candida dubliniensis CD36, Gene Ontology annotations

Any process that modulates the frequency, rate or extent of establishment or maintenance of bipolar cell polarity regulating cell shape.

Identifier: GO:2000100
Parent terms: is a regulation of establishment or maintenance of bipolar cell polarity; is a regulation of establishment or maintenance of cell polarity regulating cell shape
Regulates: regulates establishment or maintenance of bipolar cell polarity regulating cell shape
Child terms with annotated genes: regulation of establishment of bipolar cell polarity regulating cell shape (1); positive regulation of establishment or maintenance of bipolar cell polarity regulating cell shape (4)
Aspect: biological process
Evidence codes: IEA electronic annotation

Genes annotated directly: acts upstream of or within, IEA (4):
MOB2, CAS4, CBK1, CD36_03260

Further genes annotated to more specific terms (3):
CKA1 CST20 SOG2
